Organism: Homo sapiens
Source: KEA3, The Kinase Library library
Content: substrates predicted from peptide-array kinase motifs

Predicted substrates (69):
AFDN VAV3 SKAP1 SLC12A5 SIT1 SYAP1 SKAP2 RNF113A PTPN12 LARP1 PDGFRB AKAP8 DDX41 PTK2B SH2D1B DBNL STAP2 PTPRB VAV1 IPO8 CENPE PAG1 SH3BP2 PEAK1 ARAP3
TOM1L1 DOK1 HCLS1 YEATS2 VAV2 THEMIS2 BAP1 PDCD4 ZNF598 GREB1 CD22 ABRAXAS2 ARHGAP5 STK4 LSM14B BLNK RABGAP1L GCSAM RABL6 TWF1 SH2D2A CAPN2 MCEMP1 IRS4 ARAP1
LRP6 EPB41 TIAM1 PJA2 GCSAML PKP4 ZCCHC3 DPF2 FCRL3 F5 BCAR1 ARHGAP35 LAX1 MFAP1 LCP2 CFAP97 SIPA1L1 ANTXR1 SCARF1

Kinase: EPHB2 (EPH receptor B2)
